Organism: Macaca mulatta
Source: Gene Ontology annotations
Aspect: biological process
Evidence codes: IBA biological aspect of ancestor; IEA electronic annotation

Genes annotated directly (3):
- CEP44 (centrosomal protein 44): involved in, IEA; IBA
- CCP110 (centriolar coiled-coil protein 110): involved in, IEA; IBA
- CNTROB: involved in, IEA; IBA

Genes annotated directly: involved in, IEA (7):
CEP295, PLK4, KIAA0753, CPAP, CEP85, POC1B, PITPNM3

Genes annotated directly: involved in, IBA; IEA (7):
- CDK5RAP2 (CDK5 regulatory subunit associated protein 2)
- CEP135 (centrosomal protein 135)
- CEP152 (centrosomal protein 152)
- CEP63 (centrosomal protein 63)
- CEP72 (centrosomal protein 72)
- SASS6 (SAS-6 centriolar assembly protein)
- WDR62 (WD repeat domain 62)

Genes annotated directly: involved in, IBA (6):
- A0A5F8ANS3
- CCDC57 (coiled-coil domain containing 57)
- CETN1 (centrin 1)
- CETN2 (centrin 2)
- DEUP1 (deuterosome assembly protein 1)
- RTTN (rotatin)

Further genes annotated to more specific terms (2):
C2CD3, POC5

GO term: centriole replication
The cell cycle process in which a daughter centriole is formed perpendicular to an existing centriole. An immature centriole contains a ninefold radially symmetric array of single microtubules; mature centrioles consist of a radial array of nine microtubule triplets, doublets, or singlets depending upon the species and cell type. Duplicated centrioles also become the ciliary basal body in cells that form cilia during G0.
Identifier: GO:0007099
Synonyms: centriole duplication
Parent terms: is a cell cycle process; is a centriole assembly; part of centrosome duplication
Child terms with annotated genes: centriole elongation (3)
